Disease: Parkinson disease 5, autosomal dominant, susceptibility to
Species: Homo sapiens
Database: GenCC gene-disease validity submissions
Identifier: MONDO:0013340

Genes (1):
- UCHL1 (ubiquitin C-terminal hydrolase L1): limited (autosomal dominant, Labcorp Genetics (formerly Invitae)) PMID:9774100 PMID:16965839
